Kinase: FGFR4 (fibroblast growth factor receptor 4)
Organism: Homo sapiens
Source: KEA3, PhosD.All library
Content: substrates predicted by PhosD

Predicted substrates (513):
ABL1, ABL2, ACTN1, ACTN2, ACTN4, AHR, AIF1L, AIMP1, AKAP13, AKAP8, AKT1, ALK, ANKRD28, ANKZF1, APBA2, APBB1, APBB1IP, ARAF, ARF6, ARHGAP9, ARHGEF1, ARHGEF11, ARHGEF12, ARHGEF2, ARHGEF28,
ARRB1, ARRB2, ASAP1, ASAP2, ATF2, ATF7, AURKB, BACH2, BARD1, BCAR1, BCL3, BCR, BIN1, BMPR2, BMX, BRAF, BTBD1, BTBD2, BTBD9, BTK, CAMK1, CAMK1D, CAMK2D, CAMK4, CAPN1,
CAPN2, CAPNS1, CBL, CBLB, CBLC, CBLL1, CD19, CD2AP, CD79A, CDC42, CDH1, CDH10, CDH15, CDH2, CDK2, CDK3, CDK4, CDK6, CDK9, CDKN2A, CDKN2C, CERT1, CHD3, CHEK1, CHEK2,
CHUK, CILK1, CLPB, COPS5, COPS6, CRIP2, CRK, CRKL, CSF2RB, CSNK1E, CSNK1G1, CSNK2A1, CSNK2A2, CTTN, CTTNBP2, DAB2, DAPK1, DAPK3, DCC, DGKI, DIRAS3, DLG1, DLG2, DLG3, DLG4,
DNM1, DNM2, DOK1, DOK2, DOK3, DOK4, DOK5, DOK6, DPF2, DPF3, DYRK1B, ECT2, EEF2, EEF2K, EFTUD2, EGFR, EGR1, EGR2, EHMT1, EIF1AD, EIF2AK2, ELAVL1, ELOC, ENAH, EPAS1,
EPHA3, EPHA4, EPHA5, EPOR, ERBB2, EWSR1, FBXO42, FCGR2B, FEM1B, FER, FES, FGD1, FGFR1, FGFR2, FGFR3, FGFR4, FGR, FHL1, FHL2, FHL3, FLNA, FLNB, FLT1, FN1, FRS2,
FUS, FYN, GAB1, GAB2, GFI1, GHR, GNA12, GNA13, GNAI3, GRB10, GRB2, GRB7, GSK3B, HCK, HES1, HES6, HIC1, HIF1A, HIPK3, HLA-A, HLA-B, HMGB1, HNRNPA1, HNRNPA2B1, HNRNPAB,
HNRNPD, HNRNPDL, HNRNPF, HNRNPH1, HNRNPH2, HNRNPH3, HNRNPM, HRAS, ID4, IFI35, IFNAR1, IFNAR2, IFNGR1, IGF1R, IKBKB, IKBKE, IL1RAP, IL22RA1, IL23R, IL27RA, IL2RB, IL2RG, IL3RA, IL6R, IL6ST,
IL7R, INSR, IRAK1, IRS1, IRS4, ISL1, ITK, JAK1, JAK2, JAK3, KARS1, KCNA2, KCTD10, KCTD12, KCTD18, KCTD3, KCTD7, KDR, KEAP1, KIR2DS1, KIT, KLF11, KLF4, KLHL12, KLHL13,
KLHL15, KLHL18, KLHL20, KLHL22, KLHL24, KLHL42, KLHL8, KLHL9, KRAS, KRIT1, KSR1, KSR2, LARP4, LASP1, LATS1, LCK, LEPR, LGALS3BP, LIFR, LIMA1, LIMS1, LIN28A, LIN28B, LRRK1, LRRK2,
LYN, LZTR1, MAP2K1, MAP2K2, MAP2K4, MAP2K6, MAP2K7, MAP3K1, MAP3K10, MAP3K13, MAP3K2, MAP3K3, MAP3K4, MAP3K5, MAP3K7, MAP3K8, MAP4K1, MAPK1, MAPK10, MAPK12, MAPK14, MAPK15, MAPK3, MAPK6, MAPK8,
MAPK8IP1, MAPK8IP2, MAPK9, MAPKAPK2, MAPKAPK3, MAPKAPK5, MATR3, MCM5, MET, MITF, MKNK1, MKNK2, MLKL, MPRIP, MST1R, MTOR, MTPN, MYC, MYCN, MYF6, MYL12A, MYL6, MYL6B, MYLK, MYOD1,
MYOG, NCK1, NCOA1, NCOA3, NEBL, NEDD9, NEK2, NFATC2, NFATC3, NFATC4, NFKB1, NFKB2, NFKBIA, NFKBIB, NFKBIE, NFKBIZ, NLK, NMI, NOMO1, NOMO2, NONO, NOTCH1, NOXA1, NTRK1, NTRK3,
NUCLEOLIN, PABPC1, PACSIN3, PAK1, PAK2, PASK, PDCD11, PDE6D, PDGFRA, PDGFRB, PDLIM2, PDLIM7, PDPK1, PECAM1, PHYHIP, PIK3CA, PIK3R1, PIM1, PKMYT1, PKN1, PLCB1, PLCG1, PLK1, PLK3, PPARGC1A,
PPP1R12A, PPP1R12B, PPP1R13L, PRKACA, PRKCA, PRKCB, PRKCD, PRKCE, PRKCZ, PRKD1, PRKDC, PRMT3, PRP4K, PSMD10, PTK2, PTK2B, PTPN11, PTPN21, PTPN4, PTPRB, PTPRF, PTPRT, PXN, RAB27A, RABEPK,
RAC1, RAC3, RAF1, RAI14, RALA, RAP1A, RASA1, RASA3, RBM14, RBM15, RBM4, REL, RELA, RELB, RET, RGS3, RHEB, RHOA, RHOBTB1, RIOK2, RIPK1, RIPK3, RNF138, RPA1, RPA2,
RPA3, RPL8, RPS11, RPS6KA1, RPS6KA2, RPS6KA3, RPS6KA4, RPS6KA5, RPS6KB1, RUNX2, RYK, S100A10, SCEL, SFPQ, SGK1, SH2D1A, SH2D3C, SH2D4A, SH3PXD2A, SHANK1, SHANK2, SHANK3, SHC1, SHC3, SHKBP1,
SKP1, SNAI1, SNRNP70, SNTA1, SNTB1, SOCS1, SOCS6, SOCS7, SORBS3, SORL1, SOS1, SOX10, SOX2, SP1, SP100, SP3, SPTAN1, SPTBN1, SRC, SREBF1, SREBF2, SRI, SRPK1, SRPK3, STAP2,
STAT1, STAT2, STAT3, STAT4, STAT5A, STAT5B, STAT6, STK3, STK40, SUZ12, SYK, SYNCRIP, TAF15, TAOK1, TBK1, TCF12, TCF3, TEC, TES, TGM2, TIAL1, TICAM1, TJP1, TNIK, TNK2,
TNKS2, TP53, TP53BP2, TP63, TP73, TRIB3, TRIP10, TRIP6, TWIST1, TYK2, U2AF2, UBTF, USF2, VASP, VAV1, VAV3, VCAM1, VRK2, WAS, WASL, WNK1, WTIP, YBX1, YBX3, ZBTB25,
ZBTB7A, ZBTB7B, ZEB2, ZFHX3, ZFPM2, ZHX1, ZMAT2, ZNF148, ZNF219, ZNF24, ZNF346, ZNF384, ZNF440
